Evans syndrome
Homo sapiens, Enrichr library Rare Diseases AutoRIF ARCHS4 Predictions

Set type: genes associated with a disease
Resource: https://amp.pharm.mssm.edu/geneshot/

Genes (200):
ACAP1, ADCY7, ADGRE5, AKNA, ANXA11, APBB1IP, APOL3, ARAP1, ARHGAP25, ARHGAP27, ARHGAP30, ARHGAP4, ARHGAP45, ARHGDIB, ARHGEF1, ARHGEF2, ARID5A, ARPC1B, ATP2A3, BCL3, CARD11, CARMIL2, CCDC69, CCDC88B, CD37,
CD3E, CD4, CD48, CD53, CD74, CDC42SE1, CMTR1, CORO1A, CORO7, CRTC2, CSK, CTDSP1, CYBA, CYTH1, CYTH4, DEF6, DENND1C, DENND4B, DHX58, DNM2, DOCK2, DOK3, DPP7, EFHD2, EHBP1L1,
EHD1, ELF4, EML3, ERAP1, ETS1, FBRS, FCMR, FERMT3, FMNL1, FNBP1, FURIN, GAK, GBP2, GMIP, GNAI2, GPSM3, GRK2, GRK6, GSTK1, HCK, HCLS1, HLA-A, HLA-B, HLA-C, HLA-DPB1,
HLA-DRB1, HLA-E, ICAM3, IFI16, IKZF1, IL10RA, IL16, IL4R, INPP5D, IRF1, IRF5, IRF7, IRF9, ISG20, ISY1-RAB43, JAK3, KDM2A, KHNYN, KLF13, LAPTM5, LCP1, LCP2, LGALS9, LILRB2, LIMD2,
LRCH4, LSP1, LYN, MAN2B1, MAP4K1, MAPKAPK2, MGAT1, MLLT6, MOB3A, MX2, MYD88, MYO1G, MYO9B, NBEAL2, NCF1, NCF1C, NCKAP1L, NFKB1, NFKB2, NLRC5, NRROS, NUCB1, OAS2, OGFR, P2RY8,
PARP10, PARP12, PARVG, PIK3AP1, PIK3CD, PIK3R5, PIM3, PLCB2, PML, PPM1M, PPP1R18, PPP6R1, PRKCD, PRKCH, PSD4, PTK2B, PTPN6, RAC2, RAPGEF1, RASAL3, RASGRP2, RASSF5, RCSD1, RELB, RHOG,
RIN3, RPS6KA1, RUNX3, SASH3, SBNO2, SELPLG, SEPTIN9, SH3BP1, SHKBP1, SIPA1, SMAP2, SQOR, ST6GAL1, STAT5A, STAT5B, STAT6, STX11, STXBP2, SUN2, SYK, TAP1, TBC1D10C, TBC1D2B, TCIRG1, TEP1,
TFEB, TGFB1, THEMIS2, TICAM1, TLN1, TMC6, TMC8, TNFRSF14, TNFRSF1B, TNIP1, TRAF1, TRAPPC10, TRIM25, TYK2, TYMP, UBA7, UNC13D, UNC93B1, VASP, VAV1, WAS, WDR81, WIPF1, XXBAC-BPG246D15.9, ZC3H12A
